cell cycle progression through the G2/M phase transition: normal
Saccharomyces cerevisiae S288C, Saccharomyces Genome Database phenotype annotations

Progression of cells from G2 phase to M phase of the mitotic cell cycle.

Genes whose perturbation gives this phenotype (1):
- CHK1 (serine/threonine protein kinase CHK1): null, classical genetics, UV irradiation, normal cell cycle arrest in response to DNA damage PMID:10660074
